peptidyl-arginine modification
Homo sapiens, Harmonizome dataset GO Biological Process Annotations 2015

The modification of peptidyl-arginine. (Gene Ontology, GO_0018195)

Link: http://amigo.geneontology.org/amigo/term/GO:0018195
Set type: biological process

Genes (16):
CARM1, COPRS, FBXO11, PADI1, PADI2, PADI3, PADI4, PADI6, PRDM14, PRMT1, PRMT2, PRMT3, PRMT5, PRMT6, PRMT7, PRMT8
